Organism: Candida dubliniensis CD36
Source: Gene Ontology annotations
Aspect: molecular function
Evidence codes: IEA electronic annotation

Genes annotated directly (1):
- FAS1 (tetrafunctional fatty acid synthase subunit): enables, IEA

GO term: (3R)-hydroxyacyl-[acyl-carrier-protein] dehydratase activity
Catalysis of the reaction: a (3R)-hydroxyacyl-[acyl-carrier-protein] = a (2E)-enoyl-[acyl-carrier-protein] + H2O.
Identifier: GO:0019171
Synonyms: 3-hydroxyacyl-[acyl-carrier protein] dehydratase activity; 3-hydroxyacyl-ACP dehydratase activity
Parent terms: is a hydro-lyase activity
